Organism: Homo sapiens
Source: miEAA, miRTarBase mature

microRNAs (18):
- hsa-miR-129-5p
- hsa-miR-133a-3p
- hsa-miR-4668-5p
- hsa-miR-3978
- hsa-miR-3148
- hsa-miR-23c
- hsa-miR-5587-5p
- hsa-miR-133b
- hsa-miR-23b-3p
- hsa-miR-6801-5p
- hsa-miR-548an
- hsa-miR-3714
- hsa-miR-4717-3p
- hsa-miR-23a-3p
- hsa-miR-130a-5p
- hsa-miR-335-5p
- hsa-miR-21-5p
- hsa-miR-6124

microRNA set: HAPLN1
